miR-501-3p/502-3p (seed AUGCACC)
Homo sapiens, TargetScanHuman 8.0

Members: hsa-miR-501-3p AAUGCACCCGGGCAAGGAUUCU; hsa-miR-502-3p AAUGCACCUGGGCAAGGAUUCA

Method: default predictions from seed matches in 3' UTRs; a lower score predicts stronger repression

Cumulative weighted context++ score -0.4 or lower (24):
- ADAMTS3 (ADAM metallopeptidase with thrombospondin type 1 motif 3)
- ARPP21 (cAMP regulated phosphoprotein 21)
- ATXN1 (ataxin 1)
- B4GALT5 (beta-1,4-galactosyltransferase 5)
- CDK6 (cyclin dependent kinase 6)
- CLIC4 (CLIC family member 4)
- COL10A1 (collagen type X alpha 1 chain)
- DCUN1D5 (defective in cullin neddylation 1 domain containing 5)
- JDP2 (Jun dimerization protein 2)
- KCTD9 (potassium channel tetramerization domain containing 9)
- LIN7C (lin-7 cell polarity scaffold C)
- MARCKS (myristoylated alanine rich protein kinase C substrate)
- MYCN (MYCN proto-oncogene, bHLH transcription factor)
- MYNN (myoneurin)
- NAP1L5 (nucleosome assembly protein 1 like 5)
- PHOX2B (paired like homeobox 2B)
- RBMS1 (RNA binding motif single stranded interacting protein 1)
- RNF144A (ring finger protein 144A)
- RPRD1B (regulation of nuclear pre-mRNA domain containing 1B)
- SAMD12 (sterile alpha motif domain containing 12)
- SEC63 (SEC63 protein translocation regulator)
- TARDBP (TAR DNA binding protein)
- TSHZ3 (teashirt zinc finger homeobox 3)
- UBE2H (ubiquitin conjugating enzyme E2 H)

Score from -0.4 to -0.2 (72):
- PSMD11 (proteasome 26S subunit, non-ATPase 11)
- HMGCS1 (3-hydroxy-3-methylglutaryl-CoA synthase 1)
- OTUD4 (OTU deubiquitinase 4)
- REEP5 (receptor accessory protein 5)
- PPP2R2C (protein phosphatase 2 regulatory subunit Bgamma)
- ESRRG (estrogen related receptor gamma)
- LYSMD3 (LysM domain containing 3)
- KIAA0408 (KIAA0408)
- GAN (gigaxonin)
- ZRANB2 (zinc finger RANBP2-type containing 2)
- NHSL3 (NHS like 3)
- KDM7A (lysine demethylase 7A)
- CBLL1 (Cbl proto-oncogene like 1)
- ANP32E (acidic nuclear phosphoprotein 32 family member E)
- CLDN11 (claudin 11)
- SIM1 (SIM bHLH transcription factor 1)
- AHR (aryl hydrocarbon receptor)
- ADAM12 (ADAM metallopeptidase domain 12)
- ZFHX4 (zinc finger homeobox 4)
- TMEM198 (transmembrane protein 198)
- KCNA1 (potassium voltage-gated channel subfamily A member 1)
- PEG10 (paternally expressed 10)
- UBE2E2 (ubiquitin conjugating enzyme E2 E2)
- PTBP2 (polypyrimidine tract binding protein 2)
- KRAS (KRas proto-oncogene, GTPase)
- HMGN3 (high mobility group nucleosomal binding domain 3)
- STRN (striatin)
- TSPAN4 (tetraspanin 4)
- ELAVL2 (ELAV like RNA binding protein 2)
- EXOC5 (exocyst complex component 5)
- CDH5 (cadherin 5)
- COX7C (cytochrome c oxidase subunit 7C)
- OLR1 (oxidized low density lipoprotein receptor 1)
- PTPRF (protein tyrosine phosphatase receptor type F)
- KPNA4 (karyopherin subunit alpha 4)
- CSDE1 (cold shock domain containing E1)
- SLA2 (Src like adaptor 2)
- SPOCK1 (SPARC (osteonectin), cwcv and kazal like domains proteoglycan 1)
- BCL7A (BAF chromatin remodeling complex subunit BCL7A)
- TFDP2 (transcription factor Dp-2)
- SCN2B (sodium voltage-gated channel beta subunit 2)
- RP11-766F14.2
- PPP4R2 (protein phosphatase 4 regulatory subunit 2)
- RAI14 (retinoic acid induced 14)
- CPEB2 (cytoplasmic polyadenylation element binding protein 2)
- FBN2 (fibrillin 2)
- SHPRH (SNF2 histone linker PHD RING helicase)
- TET3 (tet methylcytosine dioxygenase 3)
- TENM2 (teneurin transmembrane protein 2)
- POU3F1 (POU class 3 homeobox 1)
- STIM2 (stromal interaction molecule 2)
- EVX2 (even-skipped homeobox 2)
- ADCY2 (adenylate cyclase 2)
- RBM41 (RNA binding motif protein 41)
- DDI2 (DDI proteasomal shuttling factor 2)
- KIAA0087 (KIAA0087 lncRNA)
- ZBTB43 (zinc finger and BTB domain containing 43)
- DOK6 (docking protein 6)
- HOXC11 (homeobox C11)
- SMIM13 (small integral membrane protein 13)
- HOXD10 (homeobox D10)
- RAP1A (RAP1A, member of RAS oncogene family)
- OGT (O-linked N-acetylglucosamine (GlcNAc) transferase)
- CIT (citron rho-interacting serine/threonine kinase)
- LMX1A (LIM homeobox transcription factor 1 alpha)
- SEMA3C (semaphorin 3C)
- PAFAH1B1 (platelet activating factor acetylhydrolase 1b regulatory subunit 1)
- ITGB3BP (integrin subunit beta 3 binding protein)
- RCC2 (regulator of chromosome condensation 2)
- PPP2R5E (protein phosphatase 2 regulatory subunit B'epsilon)
- BRI3BP (BRI3 binding protein)
- ZMYM4 (zinc finger MYM-type containing 4)

Score weaker than -0.2, or not scored (114):
ABI2 ACACB ACTN1 AFF4 AGFG1 AHCYL1 AMER2 AMOTL1 APC ARID5B ARIH1 ASPHD2 ATP11A B4GALNT3 BCLAF3 BHLHE41 CACNA1E CADM1 CALD1 CBFA2T2 CBL CCDC50 CDYL2 CFAP44 CPNE2
CRAMP1 CSNK1A1 DCC DCLK1 DHX40 DLGAP2 EEA1 EEFSEC EML6 EVI5 FAM131B FBXO30 FJX1 FNIP2 FXR1 GABPA GNAQ GNPTG GPR107 GRIA1 HACL2 HYCC2 JAG2 KCMF1 KCNC3
KCND3 KDM4A KLF12 LARP4B LDHA LUZP1 MEF2A MGAT3 MLLT6 MTCL3 NCOA4 NDRG3 NECTIN4 NPEPPS ONECUT2 OSBPL3 OTUD7B PAFAH1B2 PCDH17 PDE3B PDE8B PDZD2 PEX5L PRXL2B PSD3
PSIP1 RAB30 RIMKLA RNF38 RPH3A RPL15 RUNX1T1 SBNO1 SCN2A SEMA4G SETD7 SH3PXD2A SLC25A26 SLC8A2 SLITRK3 SNX13 SREK1 ST8SIA2 STK24 SYNE2 TGFBR2 TGFBR3 TIMM8A TMEM151B TMEM248
TMEM65 TRERF1 UBA2 UBE2R2 UCHL5 UNC80 USP37 WDR82 XKR6 YY1 ZBTB20 ZC3H12C ZNF207 ZNF496
